# negative regulation of glial cell apoptotic process

Organism: Bos taurus
Source: Gene Ontology annotations
Aspect: biological process
Evidence codes: IEA electronic annotation; ISS sequence or structural similarity

Any process that stops, prevents, or reduces the frequency, rate, or extent of glial cell apoptotic process.

Genes annotated directly (1):
- PRKCA (protein kinase C alpha): involved in, ISS

Genes annotated directly: involved in, IEA (5):
- DLL1 (delta like canonical Notch ligand 1)
- PRKCD (protein kinase C delta)
- CCL2 (chemokine (C-C motif) ligand 2)
- PRKCH (protein kinase C eta)
- PRKCI (protein kinase C iota)

Identifier: GO:0034351
Synonyms: down regulation of glial cell apoptosis; down-regulation of glial cell apoptosis; downregulation of glial cell apoptosis
Parent terms: is a regulation of glial cell apoptotic process; is a negative regulation of apoptotic process
Regulates: negatively regulates glial cell apoptotic process
